Transcription factor: ZBTB3 (zinc finger and BTB domain containing 3)
Species: Homo sapiens
Database: ChEA3 tissue library, endocrine glands
Content: genes co-expressed with the factor in samples of this tissue

Co-expressed genes (300):
OR7D2, CTC-539A10.7, UGT2A1, PYHIN1, FRG2, RPL39L, MFSD11, GTSF1, RP11-134K1.2, TTC16, FUT1, RPL10P15, HAMP, FTH1P1, NACA4P, LY6G5C, NANOG, RP11-175B9.3, RP11-586D19.1, TESMIN, PTCD1, RSPH10B2, FAM32A, RPL23AP63, AC079250.1,
RSPH10B, NHEJ1, FAM186A, POTEKP, ORC2, RPS3AP5, MYLK3, RPS15P5, EEF1A1P16, OTOA, PLA2G2D, MTCO1P25, SLC13A4, FCRL2, CYP3A43, CABYR, FUT2BP, LGI1, ANKRD13C-DT, RP11-114H7.1, TCEANC2, RP11-74M13.4, TSPAN19, CTD-2179L22.1, NME1,
IL5RA, VSIG1, FMO9P, ZFP82, C9orf78, AC083899.1, AC005480.1, SLC7A14, CCDC27, LAT2, FTH1P8, EEF1A1P9, AC111200.2, PCDH11X, CTSV, AC144530.1, ACTG1P14, KCNJ14, KRTAP9-6, HTR1D, AL353898.1, RPL36P2, BORCS5, RNASEH1, FBXO6,
SLC26A8, AC008065.1, AC063976.7, NANOS1, AC016739.2, HECW1, HARBI1, LMNTD1, CPPED1, CSF2RA, FRMD1, CAMKMT, SACK1C, ZNF227, CTA-351J1.1, TMEM236, DIRAS2, AP1S3, ACTG2, CINP, IFI27L2, TNFRSF9, RWDD2B, RP11-529H20.3, RP11-435F13.2,
AP1M1, PKMYT1, DMC1, CTD-2073O6.1, SLC3A1, RPL5P5, UBBP1, MEI1, GLB1L3, LAMTOR2, C2CD4A, ANHX, GMCL1, FSCN3, RP11-23E10.4, IL12RB1, GEMIN6, RP11-734J24.1, FLJ42102, TAS2R4, AC018738.2, RPL23AP35, CSMD2, HES2, COPS9,
CNOT8, RPL21P129, RPSAP4, RHOH, RP11-359H3.1, RPL5P17, MAST1, CEACAM8, RPS4XP6, RP11-153M7.3, FGF8, ZNF701, CTD-2124B8.2, RP11-118H4.1, TLR3, ARHGAP42P4, SLC47A2, GTPBP10, INHBE, RP11-288H12.3, RPL3P2, TUBAP2, FTH1P12, ENPP6, CTB-63M22.1,
HSP90AB2P, RP13-93L13.2, ACAP1, DMBT1L1, STK17A, ASB11, TMCO2, RSU1P2, ECD, AC009362.2, ZNF233, EIF3LP2, RPS27P23, SELENOWP1, ACTG1P20, OR8S1, RPL23AP71, SLC30A4, ZNF99, TAT, EEF1A1P13, PCDHGA1, RP11-762H8.2, ACKR2, RPL23AP65,
TNFSF14, PABPC1P4, RP11-220D10.1, MTND5P10, FAM76A, AC110926.4, AP000936.1, TVP23A, SMIM12, RPL5P10, SAG, FTLP5, ACTBP14, ZNF585A, RP11-193E15.4, TECRL, RPS26P28, TTLL2, CA5A, FLT3LG, ALKBH7, RPL15P20, GALR1, NEK5, FCAR,
HIF3A, SNX29P2, RPL5P9, HMGXB4, DTWD2, RPS3AP47, PRR5, U2AF1L4, RPS4XP13, TRMT10C, COX5B, TMEM191C, CTC-444N24.9, RP11-360D2.2, TMEM78, IDNK, TUBB8P7, RP11-389O22.5, SNX29P1, RPL26P35, GCSAML, ABRAXAS1, AC018735.1, AC008753.3, CNDP1,
RP11-44D5.1, AF121897.4, RP11-234N17.1, AC017083.2, RP4-570O12.2, NTAQ1, AP000687.1, CTSLP2, CYP2F1, RPS11P6, RP11-3L10.3, GTF2IP11, MYL12BP2, ZNF669, GPR37L1, KAT7, CFAP251, GS1-21A4.2, RPL10P1, CASP8, LPO, C9orf85, MYO15A, PRRG4, MEST,
AP000350.10, AC093106.4, ACTBP8, RP11-420H19.3, HSP90AB7P, APELA, AARD, AC009302.2, RP11-115L11.1, TMEM70, GPC2, RPS19P1, MTND2P9, RP11-25H11.1, RP11-809N15.3, HNRNPA1P22, ATP5MGL, EEF1A1P24, TRMT13, HHLA1, FLACC1, DYDC1, HYAL4, EEF1A1P22, BTF3L4P2,
EFCAB3, HNRNPA1P38, AC025750.5, HERC2P4, HSPB9, DELEC1, ACTG1P15, MTRNR2L5, RDH5, RPL12P10, AC109829.2, LRRC3, RP11-345J4.5, HYKK, RP1-228P16.7, PMCHL1, C15orf40, IGBP1P1, CYTH4, RP11-959F10.5, KNL1, CTC-451P13.1, RPSAP19, CTD-2015H6.2, RPL10AP1
